Organism: Gallus gallus
Source: Gene Ontology annotations
Aspect: molecular function
Evidence codes: IDA direct assay; IEA electronic annotation

Genes annotated directly (4):
- ATP1A1 (ATPase Na+/K+ transporting subunit alpha 1): enables, IEA
- GPER1 (G protein-coupled estrogen receptor 1): enables, IEA
- NR3C1 (nuclear receptor subfamily 3 group C member 1): enables, IEA
- PGR (progesterone receptor): enables, IDA PMID:10811660; IDA (occurs in oviduct; has input progesterone) PMID:4052391

GO term: steroid hormone binding
Binding to a steroid hormone.
Identifier: GO:1990239
Parent terms: is a steroid binding; is a hormone binding
